Organism: Rattus norvegicus
Source: Gene Ontology annotations
Aspect: biological process
Evidence codes: IBA biological aspect of ancestor; IDA direct assay; IEA electronic annotation; IPI physical interaction; ISO sequence orthology; ISS sequence or structural similarity

Genes annotated directly (24):
- Amigo1 (adhesion molecule with Ig like domain 1): involved in, IPI with Amigo1 PMID:12629050
- Amigo2 (adhesion molecule with Ig like domain 2): involved in, IPI with Amigo2 PMID:12629050
- Cadm1 (cell adhesion molecule 1): involved in, ISS; IBA; ISO
- Cadm3 (cell adhesion molecule 3): involved in, IBA; ISO
- Cdh17 (cadherin 17): acts upstream of or within, ISO | involved in, IEA; ISS
- Ceacam1 (CEA cell adhesion molecule 1): acts upstream of or within, ISO | involved in, IDA PMID:19948503; IDA PMID:2373740
- Clstn1 (calsyntenin 1): involved in, IEA; IBA
- Clstn2 (calsyntenin 2): involved in, IEA; IBA
- Clstn3 (calsyntenin 3): involved in, IEA; IBA
- Dscam (DS cell adhesion molecule): involved in, ISS; IBA
- Dscaml1 (DS cell adhesion molecule-like 1): involved in, IBA; IEA; ISO
- Esam (endothelial cell adhesion molecule): acts upstream of or within, ISO | involved in, IBA
- Fat2 (FAT atypical cadherin 2): involved in, IDA PMID:12213440; IEA
- Igsf11 (immunoglobulin superfamily, member 11): involved in, ISS; ISO
- Igsf9 (immunoglobulin superfamily, member 9): acts upstream of or within, ISO
- Igsf9b (immunoglobulin superfamily, member 9B): acts upstream of or within, ISO
- L1cam (L1 cell adhesion molecule): acts upstream of or within, ISO | involved in, IBA
- Nectin1 (nectin cell adhesion molecule 1): involved in, IBA; IEA; ISO
- Nptn (neuroplastin): involved in, IDA PMID:10759566; IBA
- Pik3cb (phosphatidylinositol-4,5-bisphosphate 3-kinase, catalytic subunit beta): acts upstream of or within, ISO
- Ptprf (protein tyrosine phosphatase, receptor type, F): involved in, IDA PMID:12716943
- Ptprm (protein tyrosine phosphatase, receptor type, M): involved in, ISS; IEA; ISO
- Robo1 (roundabout guidance receptor 1): involved in, IBA; ISO
- Sdk2 (sidekick cell adhesion molecule 2): involved in, IBA; IEA; ISO

Genes annotated directly: involved in, IEA (75):
- Pcdhga8 (protocadherin gamma subfamily A, 8)
- Pcdh7 (protocadherin 7)
- Pcdhga12 (protocadherin gamma subfamily A, 12)
- Pcdhgc3 (protocadherin gamma subfamily C, 3)
- Pcdh15 (protocadherin related 15)
- Pcdhb12 (protocadherin beta 12)
- Cdh26 (cadherin 26)
- Pcdh20 (protocadherin 20)
- Pcdhb10 (protocadherin beta 10)
- Pcdh18 (protocadherin 18)
- Pcdhga3 (protocadherin gamma subfamily A, 3)
- Cdh22 (cadherin 22)
- Ret (ret proto-oncogene)
- Pcdhb9 (protocadherin beta 9)
- Pcdhgb7 (protocadherin gamma subfamily B, 7)
- Cdhr5 (cadherin-related family member 5)
- Pcdhga2 (protocadherin gamma subfamily A, 2)
- Pcdh17 (protocadherin 17)
- Cdhr2 (cadherin-related family member 2)
- Dsc2 (desmocollin 2)
- Cdh3 (cadherin 3)
- Pcdhgb8 (protocadherin gamma subfamily B, 8)
- Cdhr17 (cadherin related family member 17)
- Cdh16 (cadherin 16)
- Dsg3 (desmoglein 3)
- Cdhr1 (cadherin-related family member 1)
- Cdh15 (cadherin 15)
- Dsg1 (desmoglein 1)
- Fat1 (FAT atypical cadherin 1)
- Pcdhb8 (protocadherin beta 8)
- Celsr3 (cadherin, EGF LAG seven-pass G-type receptor 3)
- Pcdh9 (protocadherin 9)
- Pcdhga5 (protocadherin gamma subfamily A, 5)
- Cdhr3 (cadherin-related family member 3)
- Cdh23 (cadherin-related 23)
- Cdh6 (cadherin 6)
- Celsr1 (cadherin, EGF LAG seven-pass G-type receptor 1)
- Cdh24 (cadherin 24)
- Pcdhga1 (protocadherin gamma subfamily A, 1)
- Pcdhga9 (protocadherin gamma subfamily A, 9)
- Cdh8 (cadherin 8)
- Pcdhga11 (protocadherin gamma subfamily A, 11)
- Pcdhb15 (protocadherin beta 15)
- Pcdhga7 (protocadherin gamma subfamily A, 7)
- Cdh12 (cadherin 12)
- Pcdh8 (protocadherin 8)
- Cdh18 (cadherin 18)
- Pcdhb17 (protocadherin beta 17)
- Pcdhga10 (protocadherin gamma subfamily A, 10)
- Cdhr4 (cadherin-related family member 4)
- Cdh10 (cadherin 10)
- Pcdhgc5 (protocadherin gamma subfamily C, 5)
- Pcdhb22 (protocadherin beta 22)
- Cdh9 (cadherin 9)
- Fat3 (FAT atypical cadherin 3)
- Cdh1 (cadherin 1)
- Dchs2 (dachsous cadherin-related 2)
- Cdh7 (cadherin 7)
- Cdh19 (cadherin 19)
- Dsc3 (desmocollin 3)
- Dsc1 (desmocollin 1)
- Dsg4 (desmoglein 4)
- Pcdhb2 (protocadherin beta 2)
- Cdh11 (cadherin 11)
- Cdhr18 (cadherin related family member 18)
- Pcdh1 (protocadherin 1)
- Cdh20 (cadherin 20)
- Cdh5 (cadherin 5)
- Pcdh19 (protocadherin 19)
- Pcdhb1 (protocadherin beta 1)
- Fat4 (FAT atypical cadherin 4)
- Dchs1 (dachsous cadherin-related 1)
- Pcdhb3 (protocadherin beta 3)
- Pcdh11x (protocadherin 11 X-linked)
- Pcdhb4 (protocadherin beta 4)

Genes annotated directly: involved in, IBA (16):
- Cntn4 (contactin 4)
- Nexn (nexilin (F actin binding protein))
- Sdk1 (sidekick cell adhesion molecule 1)
- Cadm2 (cell adhesion molecule 2)
- Hspg2 (heparan sulfate proteoglycan 2)
- Nectin4 (nectin cell adhesion molecule 4)
- Tgfbi (transforming growth factor, beta induced)
- Myot (myotilin)
- Cadm4 (cell adhesion molecule 4)
- Bsg (basigin)
- Postn (periostin)
- Nrcam (neuronal cell adhesion molecule)
- Hmcn1 (hemicentin 1)
- Emb (embigin)
- Ceacam18 (CEA cell adhesion molecule 18)
- Igsf21 (immunoglobin superfamily, member 21)

Genes annotated directly: involved in, IEA; ISO (21):
- Pcdhac1 (protocadherin alpha subfamily C, 1)
- Pcdha1 (protocadherin alpha 1)
- Pcdha6 (protocadherin alpha 6)
- Pcdha8 (protocadherin alpha 8)
- Cdh13 (cadherin 13)
- Icam5 (intercellular adhesion molecule 5)
- Pcdhac2 (protocadherin alpha subfamily C, 2)
- Celsr2 (cadherin, EGF LAG seven-pass G-type receptor 2)
- Pcdha4 (protocadherin alpha 4)
- Pcdha9 (protocadherin alpha 9)
- Pcdha5 (protocadherin alpha 5)
- Pcdha11 (protocadherin alpha 11)
- Pcdha3 (protocadherin alpha 3)
- Pcdha7 (protocadherin alpha 7)
- Pcdha13 (protocadherin alpha 13)
- Dsg2 (desmoglein 2)
- Pcdha2 (protocadherin alpha 2)
- Pcdha10 (protocadherin alpha 10)
- Pcdha12 (protocadherin alpha 12)
- Plxnb3 (plexin B3)
- Plxnb2 (plexin B2)

Genes annotated directly: involved in, ISO (7):
Nectin3, Nectin2, Pecam1, Robo2, Ptprt, Kirrel3, Tenm3

Genes annotated directly: acts upstream of or within, ISO | involved in, IEA (4):
Pcdh12, Cdh4, Pcdh10, Cdh2

Shown not to apply (1):
- Chl1 (cell adhesion molecule L1-like): acts upstream of or within, ISO

GO term: homophilic cell-cell adhesion
The attachment of an adhesion molecule in one cell to an identical molecule in an adjacent cell.
Identifier: GO:0007156
Parent terms: is a cell-cell adhesion
